heart (part 1 of 4)
Danio rerio, ZFIN single-gene phenotypes, by affected structure or process

Blood pumping organ composed of four components: sinus venosus, atrium, cardiac ventricle and bulbus arteriosus.

Identifier: ZFA:0000114
Parent terms: is a anatomical entity; is a cavitated compound organ; part of cardiovascular system; part of pericardial region
Child terms with annotated genes: cardiac ventricle (348); sinus venosus (22); bulbus arteriosus (60); atrium (231); atrioventricular canal (90); myocardium (171); endocardium (62); epicardium (13); cardiac conduction system (27); heart valve (54); sinoatrial ring (1); heart vasculature (7)
Aspect: zebrafish anatomy

Genes whose perturbation gives this phenotype (969):
- viper: (morphology) viper<ta52e/ta52e> ZDB-PUB-970210-17; (non-contractile) viper<ta52e/ta52e> ZDB-PUB-970210-25
- spns2: (bifurcated) spns2<ko157/ko157> ZDB-PUB-081218-20; (bifurcated) ko07Tg + MO2-spns2 ZDB-PUB-081218-20; (mislocalised laterally) spns2<ko157/ko157> ZDB-PUB-130904-3; 7 more
- atp1a1a.1: (quality) atp1a1a.1<to273a/to273a> ZDB-PUB-060503-2; (morphology) atp1a1a.1<m115/m115> (AB) ZDB-PUB-970210-17; (morphology) atp1a1a.1<tu236/tu236> ZDB-PUB-970210-17; 22 more
- acta1b: (quality) acta1b<s11/s11> ZDB-PUB-060503-2
- apex1: (deformed) WT + MO1-apex1 + MO2-apex1 + MO3-apex1 ZDB-PUB-060921-7
- smad1: (cellular quality) WT + MO1-smad1 ZDB-PUB-110316-14; (shape) WT + MO1-smad1 ZDB-PUB-070907-21
- klf17: (edematous) WT + MO2-klf17 ZDB-PUB-070827-15
- ap1g1: (edematous) WT + MO2-ap1g1 ZDB-PUB-170405-7
- api5: (malformed) WIK + CRISPR3-api5 ZDB-PUB-220514-8
- chac1: (morphology) AB + MO1-chac1 ZDB-PUB-190614-4
- cavin1a (caveolae associated protein 1a): (edematous) WT + MO1-cavin1a ZDB-PUB-150903-6
- rpe (ribulose-5-phosphate-3-epimerase): (edematous) WT + MO2-rpe ZDB-PUB-161203-11; (edematous) s843Tg + MO1-rpe ZDB-PUB-161203-11; (edematous) WT + MO1-rpe ZDB-PUB-161203-11
- zfpm1: (increased size) zfpm1<nju208/nju208> ZDB-PUB-190107-1; (decreased functionality) WT + MO1-zfpm1 ZDB-PUB-051207-11; (increased amount) zfpm1<nju204/nju204> ZDB-PUB-190107-1; 5 more
- balh: (quality) balh<tp71d/tp71d> ZDB-PUB-060503-2
- gbf1 (golgi brefeldin A resistant guanine nucleotide exchange factor 1): (edematous) WT + MO1-gbf1 ZDB-PUB-161224-23
- ptger4a: (bilateral symmetry) WT + MO2-ptger4a ZDB-PUB-140901-1
- atf3: (blood circulation disrupted) atf3<zf3482/zf3482>; f2Tg ZDB-PUB-200606-7
- adap2: (morphology) AB + MO1-adap2 ZDB-PUB-140513-180; (morphology) s843Tg; sd2Tg + MO1-adap2 ZDB-PUB-140513-180
- supt5h: (edematous) WT + MO1-supt5h ZDB-PUB-100719-19; (quality) supt5h<sk8/sk8> ZDB-PUB-060503-2; (quality) supt5h<fh20> ZDB-PUB-060503-2
- pdgfra: (collapsed) pdgfra<smh1300Gt/smh1300Gt>; twu34Tg ZDB-PUB-170209-18; (morphology) pdgfra<smh1300Gt/smh1300Gt>; twu34Tg ZDB-PUB-170209-18
- sertad4: (edematous) WT + MO1-sertad4 ZDB-PUB-201028-10
- lrrc39 (leucine rich repeat containing 39): (cardiac muscle cell disorganized) s883Tg + MO1-lrrc39 ZDB-PUB-090310-18
- dcaf7 (ddb1 and cul4 associated factor 7): (physical object quality) WT + MO1-dcaf7 ZDB-PUB-091221-23
- fhl1a: (decreased functionality) WT + MO3-fhl1a ZDB-PUB-180509-21
- unm_s620: (quality) unm_s620<s620> ZDB-PUB-060503-2
- cald1b: (morphology) WT + MO2-cald1b ZDB-PUB-081114-14; (morphology) WT + MO1-cald1b ZDB-PUB-081114-14; (contractility) WT + MO1-cald1b ZDB-PUB-091101-18; 3 more
- sec61a1a: (quality) sec61a1a<hi2839bTg> ZDB-PUB-060503-2
- tnni1b: (decreased amount) tnni1b<zf3081/zf3081> ZDB-PUB-180726-6; (muscle cell sparse) tnni1b<zf3081/zf3081> ZDB-PUB-180726-6; (increased amount) tnni1b<zf3081/zf3081> ZDB-PUB-180726-6; 4 more
- foxi3a (forkhead box I3a): (edematous) AB + MO4-foxi3a ZDB-PUB-070330-32
- styxl2: (edematous) styxl2<y241Et/y241Et> (TL) ZDB-PUB-131204-8; (edematous) TL + MO1-dusp27 ZDB-PUB-131204-8
- mvda: (apoptotic process increased process quality) WT + MO1-mvda ZDB-PUB-210601-2
- unm_s274: (quality) unm_s274<s274> ZDB-PUB-060503-2
- efnb2a: (decreased amount) twu26Tg + MO5-efnb2a ZDB-PUB-151204-10
- dspa (desmoplakin a): (desmosome disorganized) WT + MO1-dspa ZDB-PUB-180310-9; (dilated) dspa<sa13356/sa13356> ZDB-PUB-231207-10; (decreased amount) ia16Tg + MO1-dspa ZDB-PUB-180310-9; 1 more
- unm_tr206d: (contractility) unm_tr206d<tr206d/tr206d> ZDB-PUB-970210-25; (quality) unm_tr206d<tr206d> ZDB-PUB-060503-2; (decreased strength) unm_tr206d<tr206d/tr206d> ZDB-PUB-970210-25
- telo2: (morphology) telo2<kh41/kh41> ZDB-PUB-210815-5
- rps3a: (edematous) rps3a<hi1290Tg/hi1290Tg> ZDB-PUB-140531-7; (quality) rps3a<hi1290Tg> ZDB-PUB-060503-2
- wasf2: (inverted) twu34Tg + CRISPR1-wasf2 ZDB-PUB-200506-13
- exosc8: (quality) exosc8<hi3709Tg> ZDB-PUB-060503-2; (quality) exosc8<hi1011Tg> ZDB-PUB-060503-2
- unm_tm96: (quality) unm_tm96<tm96> ZDB-PUB-060503-2; (decreased strength) unm_tm96<tm96/tm96> ZDB-PUB-970210-25; (contractility) unm_tm96<tm96/tm96> ZDB-PUB-970210-25
- plcg1: (quality) plcg1<hi2335Tg> ZDB-PUB-060503-2; (quality) plcg1<hi3479Tg> ZDB-PUB-060503-2; (decreased contractility) plcg1<m582/m582> ZDB-PUB-181130-13; 2 more
- kcng4b: (edematous) kcng4b<sq300Gt/sq300Gt> ZDB-PUB-161013-4; (morphology) kcng4b<waw304/waw304> (AB) ZDB-PUB-240317-11
- ift54: (quality) traf3ip1<tp49d> ZDB-PUB-060503-2; (morphology) traf3ip1<tp49d/tp49d> ZDB-PUB-970210-25
- tbx5a: (morphology) WT + MO4-tbx5a ZDB-PUB-080801-8; (physical object quality) tbx5a<m21/m21> ZDB-PUB-090407-19; (edematous) WT + MO2-tbx5a ZDB-PUB-090407-19; 25 more
- smyd1b: (quality) smyd1b<to241a/to241a> ZDB-PUB-060503-2; (quality) smyd1b<b212/b212> (AB) ZDB-PUB-060503-2; (decreased size) smyd1b<tm123a/tm123a> ZDB-PUB-151107-1; 7 more
- eif3ea: (quality) eif3ea<hi2470Tg> ZDB-PUB-060503-2
- cenpf: (mislocalised laterally) mss5Tg + MO2-cenpf ZDB-PUB-170214-231
- unm_s22: (quality) unm_s22<s22> ZDB-PUB-060503-2
- lmna: (decreased functionality) lmna<bw25/bw25> ZDB-PUB-200125-8; (decreased contractility) WT + MO1-lmna ZDB-PUB-091023-12
- hif1al: (inverted) hif1al<mi600/mi600> ZDB-PUB-160115-4
- pkd1l1: (spatial pattern) pkd1l1<hsc117/hsc117> (AB) ZDB-PUB-230907-67
- mgat1b: (alpha-1,3-mannosylglycoprotein 2-beta-N-acetylglucosaminyltransferase activity decreased process quality) mgat1b<ecu300/ecu300> (AB) ZDB-PUB-240828-6
- tur: (quality) tur<th236b/th236b> ZDB-PUB-060503-2; (quality) tur<tk247/tk247> ZDB-PUB-060503-2
- akt2: (decreased amount) akt2<ihb505/ihb505> ZDB-PUB-170131-5; (decreased amount) akt2<ihb504/ihb504> ZDB-PUB-170131-5
- ctns (cystinosin, lysosomal cystine transporter): (increased size) ctns<sa14661/sa14661> ZDB-PUB-170216-2; (cystine increased amount) ctns<sa14661/sa14661> ZDB-PUB-170216-2
- pals1a: (immature) pals1a<m520/m520> ZDB-PUB-081217-5; (quality) pals1a<m520/m520> (AB) ZDB-PUB-060503-2; (edematous) pals1a<m520/m520> ZDB-PUB-081218-19; 2 more
- unm_s254: (quality) unm_s254<s254> ZDB-PUB-060503-2
- loa: (quality) loa<tu29d/tu29d> ZDB-PUB-060503-2
- cntrob: (edematous) WT + MO1-cntrob ZDB-PUB-180223-1
- washc5: (myofilament sparse) washc5<zf3379/+> ZDB-PUB-200518-12; (myocardium spatial pattern) washc5<zf3379/zf3379> ZDB-PUB-200518-12
- septin15: (edematous) WT + MO2-septin15 ZDB-PUB-140410-21; (edematous) WT + MO1-septin15 ZDB-PUB-140410-21; (absent) WT + MO1-septin15 ZDB-PUB-170328-9; 9 more
- malat1: (absent) malat1<zf3250Tg/zf3250Tg> ZDB-PUB-190507-8
- taf1a: (decreased functionality) taf1a<xu076/xu076> ZDB-PUB-170505-2
- gin: (quality) gin<m47> (SING) ZDB-PUB-060503-2; (quality) gin<m155> (AB) ZDB-PUB-060503-2; (quality) gin<m739> (AB) ZDB-PUB-060503-2
- vhl (von Hippel-Lindau tumor suppressor): (increased size) vhl<hu2081/+>; vhl<hu2117/+>; twu34Tg ZDB-PUB-090324-15; (edematous) vhl<hu2117/hu2117>; y1Tg ZDB-PUB-190303-9
- chaf1b: (shape) chaf1b<nt2/nt2> ZDB-PUB-140513-284
- scfd1: (morphology) scfd1<vcc43/vcc43> ZDB-PUB-231028-53; (morphology) scfd1<vcc44/vcc44> ZDB-PUB-231028-53; (morphology) WT + MO1-scfd1 ZDB-PUB-231028-53
- lama4: (decreased functionality) WT + MO1-lama4 ZDB-PUB-070806-6
- hoer: (quality) hoer<m744> (AB) ZDB-PUB-060503-2; (quality) hoer<m274> (AB) ZDB-PUB-060503-2
- tcf7l1a: (has extra parts of type cardiac muscle cell) f2Tg + MO1-tcf7l1a + MO4-tp53 ZDB-PUB-130703-37; (linear) f2Tg + MO1-tcf7l1a + MO4-tp53 ZDB-PUB-130703-37; (increased size) f2Tg + MO1-tcf7l1a + MO4-tp53 ZDB-PUB-130703-37
- trnt1: (morphology) WT + MO2-trnt1 ZDB-PUB-151024-2
- knu: (quality) knu<cm18> ZDB-PUB-060503-2
- atp6v0e1: (edematous) atp6v0e1<ucd6/ucd6> ZDB-PUB-170914-3
- unm_s235: (quality) unm_s235<s235> ZDB-PUB-060503-2
- drd2b: (congested) WT + MO1-drd2b ZDB-PUB-051214-22
- nme2b.1: (decreased contractility) WT + MO2-nme2b.1 ZDB-PUB-091023-23; (decreased functionality) WT + MO2-nme2b.1 ZDB-PUB-091023-23; (composition) f1Tg + MO2-nme2b.1 ZDB-PUB-091023-23
- desma: (decreased contractility) WT + MO1-desma ZDB-PUB-091023-12
- cep290 (centrosomal protein 290): (determination of heart left/right asymmetry process quality) AB/TU + MO1-cep290 ZDB-PUB-210623-4; (determination of heart left/right asymmetry process quality) AB/TU + MO2-cep290 ZDB-PUB-210623-4; (determination of heart left/right asymmetry process quality) AB/TU + MO7-cep290 ZDB-PUB-210623-4
- nmd3: (quality) nmd3<hi2570Tg> ZDB-PUB-060503-2
- cdk9: (decreased size) f1Tg + MO3-cdk9 ZDB-PUB-151107-2; (morphology) f1Tg + MO3-cdk9 ZDB-PUB-151107-2
- lmo7b: (morphology) WT + MO1-lmo7b ZDB-PUB-081203-21
- serpinc1 (serpin peptidase inhibitor, clade C (antithrombin), member 1): (blood coagulation increased process quality) serpinc1<zf548/zf548> ZDB-PUB-140507-1; (obstructed) serpinc1<zf548/zf548> ZDB-PUB-140507-1
- bco2l: (nucleate erythrocyte decreased amount) AB/TL + MO1-bco2l ZDB-PUB-120706-25; (nucleate erythrocyte decreased amount) AB/TL + MO2-bco2l ZDB-PUB-120706-25
- vegfaa: (structure) vegfaa<zf1090/zf1090>; la116Tg; sd7Tg ZDB-PUB-170224-3; (linear) vegfaa<zf1090/zf1090> ZDB-PUB-170224-3; (structure) vegfaa<zf1090/zf1090> ZDB-PUB-170224-3; 11 more
- leg: (quality) leg<tj201/tj201> ZDB-PUB-060503-2; (decreased strength) leg<tj201/tj201> ZDB-PUB-970210-25; (contractility) leg<tj201/tj201> ZDB-PUB-970210-25
- ephb4b: (heart looping decreased occurrence) TU + MO2-ephb4b ZDB-PUB-160612-7
- rpa1: (necrotic) rpa1<hi2618Tg> ZDB-PUB-090807-12
- linc.terminator: (morphology) twu34Tg + MO1-linc.terminator + MO2-linc.terminator ZDB-PUB-170214-207
- cdon: (spatial pattern) twu34Tg + MO1-cdon (AB) ZDB-PUB-240906-14; (determination of heart left/right asymmetry process quality) twu34Tg + MO1-cdon (AB) ZDB-PUB-240906-14; (spatial pattern) cdon<cdz1/cdz1> (AB) ZDB-PUB-240906-14; 1 more
- ptgir: (edematous) WT + MO1-ptgir ZDB-PUB-160514-6; (edematous) WT + MO2-ptgir ZDB-PUB-160514-6
- smo: (malformed) smo<b577/b577> ZDB-PUB-081022-5; (decreased size) smo<b577/b577> ZDB-PUB-081022-5; (malformed) smo<hi1640Tg> ZDB-PUB-010814-7; 3 more
- oma1: (structure) AB + MO1-oma1 ZDB-PUB-150916-18
- ccn2a: (split bilaterally) ha01Tg; ncv11Tg + MO3-ccn2a ZDB-PUB-141015-1; (edematous) WT + CRISPR10-ccn2a + CRISPR11-ccn2a ZDB-PUB-241107-10
- sox10: (absent) sox10<baz1/baz1> ZDB-PUB-190615-12
- tbx16: (quality) tbx16<hi2109Tg> ZDB-PUB-060503-2; (quality) tbx16<hi3714Tg> ZDB-PUB-060503-2
- rarab: (has extra parts of type cardiac muscle cell) twu26Tg + MO2-rarab + MO4-tp53 ZDB-PUB-130905-8; (has extra parts of type cardiac muscle cell) f2Tg + MO2-rarab + MO4-tp53 ZDB-PUB-130905-8; (increased size) f2Tg + MO2-rarab + MO4-tp53 ZDB-PUB-130905-8
- poc1b (POC1 centriolar protein B): (morphology) AB + MO3-poc1b ZDB-PUB-150719-2; (edematous) WT + MO1-poc1b ZDB-PUB-091221-11; (mislocalised laterally) WT + MO1-poc1b ZDB-PUB-091221-11; 2 more
- atp1b1a: (decreased functionality) atp1b1a<m14/m14> ZDB-PUB-160531-1; (cardiac muscle cell action potential decreased duration) WT + MO2-atp1b1a ZDB-PUB-140624-5
- tcap: (decreased contractility) WT + MO1-tcap ZDB-PUB-091023-12; (edematous) WT + MO3-tcap ZDB-PUB-090819-2
- dusp6 (dual specificity phosphatase 6): (increased size) dusp6<pt30a/pt30a> ZDB-PUB-180223-14
- klf8: (morphology) AB + MO1-klf8 ZDB-PUB-170720-15; (morphology) AB + MO2-klf8 ZDB-PUB-170720-15
- mybpc1: (edematous) WT + MO2-mybpc1 ZDB-PUB-130805-21
- sug: (quality) sug<te352/te352> ZDB-PUB-060503-2; (morphology) sug<te352/te352> ZDB-PUB-970210-16
- abcc6a: (fibrotic) abcc6a<zf3475/zf3475> (AB) ZDB-PUB-210103-1; (decreased size) abcc6a<zf3475/zf3475> (AB) ZDB-PUB-210103-1; (Gla protein decreased amount) abcc6a<zf3475/zf3475> (AB) ZDB-PUB-210103-1; 2 more
- iqck: (edematous) WT + MO1-iqck ZDB-PUB-151006-9
- tspan4a: (morphology) tspan4a<tsu2cd/tsu2cd> ZDB-PUB-190803-9; (decreased size) tspan4a<tsu2cd/tsu2cd> ZDB-PUB-190803-9
- mstnb: (has extra parts of type cardiac muscle cell) mstnb<bns5/bns5>; hsc4Tg ZDB-PUB-171204-46; (increased size) mstnb<bns5/bns5> ZDB-PUB-171204-46
- htr2b: (decreased amount) htr2b<sa16649/sa16649> (AB/TU) ZDB-PUB-220730-2
- zcchc7: (quality) zcchc7<hi994Tg> ZDB-PUB-060503-2
- tan: (quality) tan<tg299c/tg299c> ZDB-PUB-060503-2
- enpp1: (calcified) enpp1<hu4581/hu4581> ZDB-PUB-140608-4; (calcified) enpp1<hu4581/hu4581>; hu7050Tg ZDB-PUB-140608-4; (calcified) enpp1<hu4581/hu4581>; hu4008Tg ZDB-PUB-140608-4; 1 more
- unm_s612: (quality) unm_s612<s612> ZDB-PUB-060503-2
- obscnb: (dilated) twu34Tg + MO3-obscnb + MO4-obscnb ZDB-PUB-091204-19; (structure) EKW + MO2-obscnb ZDB-PUB-060623-5; (decreased size) EKW + MO2-obscnb ZDB-PUB-060623-5; 1 more
- rnf213a: (dilated) rnf213a<zf1060/zf1060> ZDB-PUB-160430-9
- smarcal1: (edematous) AB + MO1-smarcal1 ZDB-PUB-100105-21; (edematous) AB + MO2-smarcal1 ZDB-PUB-100105-21
- glc: (quality) glc<m309> (AB) ZDB-PUB-060503-2
- pdcd6ip: (physical object quality) TU + MO1-pdcd6ip ZDB-PUB-181220-7; (physical object quality) TU + MO2-pdcd6ip ZDB-PUB-181220-7
- hdac1: (decreased functionality) y1Tg + MO1-hdac1 ZDB-PUB-040920-6; (quality) hdac1<hi1618Tg> ZDB-PUB-060503-2; (quality) hdac1<hi2628Tg> ZDB-PUB-060503-2; 6 more
- ddl: (quality) ddl<s275> ZDB-PUB-060503-2
- ndufa7: (increased amount) twu34Tg + MO1-ndufa7 ZDB-PUB-201002-204; (decreased amount) twu34Tg + MO1-ndufa7 ZDB-PUB-201002-204; (reactive oxygen species increased amount) WT + MO1-ndufa7 ZDB-PUB-201002-204
- lmx1ba: (edematous) ki1Tg + MO1-lmx1ba ZDB-PUB-140524-3
- ptpn6: (edematous) WT + MO1-ptpn6 ZDB-PUB-130131-13; (edematous) AB/TL + MO1-ptpn6 ZDB-PUB-140607-7
- gucy1a1 (guanylate cyclase 1 soluble subunit alpha 1): (determination of heart left/right asymmetry decreased process quality) AB + MO3-gucy1a1 ZDB-PUB-231215-10
- unc45b: (structure) AB + MO1-unc45b ZDB-PUB-061229-29; (edematous) unc45b<sb60/sb60> ZDB-PUB-140224-11
- tal1: (edematous) WT + MO4-tal1 ZDB-PUB-070513-11
- dynlt5: (edematous) WT + MO1-dynlt5 ZDB-PUB-161203-11; (edematous) WT + MO2-dynlt5 ZDB-PUB-161203-11; (edematous) s843Tg + MO1-dynlt5 ZDB-PUB-161203-11
- klf2a: (decreased amount) klf2a<fdu031/fdu031> ZDB-PUB-200422-33; (increased amount) klf2a<fdu031/fdu031> ZDB-PUB-200422-33
- gdf3: (position) gdf3<a165/a165> (AB/TL) ZDB-PUB-171117-8; (bilateral symmetry) WT + MO3-gdf3 ZDB-PUB-130710-51; (position) gdf3<a164/a164> (AB/TL) ZDB-PUB-171117-8; 2 more
- fshb: (edematous) WT + MO1-fshb ZDB-PUB-111129-34
- unm_hu202: (morphology) unm_hu202<hu202> ZDB-PUB-100730-1
- adgrg6 (adhesion G protein-coupled receptor G6): (lacks all parts of type trabecular layer) s883Tg + MO2-adgrg6 ZDB-PUB-131105-10; (lacks all parts of type trabecular layer) s883Tg + MO4-adgrg6 ZDB-PUB-131105-10; (lacks all parts of type trabecular layer) s883Tg + MO5-adgrg6 ZDB-PUB-131105-10; 1 more
- unm_s245: (quality) unm_s245<s245> ZDB-PUB-060503-2
- cep104: (morphology) AB + MO1-cep104 ZDB-PUB-190815-7
- myo9aa: (edematous) WT + CRISPR1-myo9aa ZDB-PUB-190810-1; (edematous) WT + CRISPR2-myo9aa ZDB-PUB-190810-1
- cryabb: (edematous) WT + MO2-cryabb ZDB-PUB-150708-6
- gata6 (GATA binding protein 6): (hypoplastic) twu34Tg + MO1-gata6 ZDB-PUB-130710-46; (decreased amount) gata6<wcm7/wcm7> ZDB-PUB-200626-2
- quh: (quality) quh<tq268/tq268> ZDB-PUB-060503-2; (decreased functionality) quh<tq268/tq268> ZDB-PUB-970210-25
- glrx3: (nucleate erythrocyte decreased amount) WT + MO1-glrx3 ZDB-PUB-130502-15
- slc39a5: (blood circulation decreased efficacy) slc39a5<zju30/zju30> ZDB-PUB-201022-4; (blood circulation decreased efficacy) slc39a5<zju31/zju31> ZDB-PUB-201022-4; (blood circulation decreased efficacy) WT + MO1-slc39a5 ZDB-PUB-201022-4
- atg7: (increased distribution) AB + MO1-atg7 ZDB-PUB-140321-6; (increased amount) AB + MO1-atg7 ZDB-PUB-140321-6; (mislocalised) AB + MO1-atg7 ZDB-PUB-140321-6; 2 more
- unm_sj40: (edematous) unm_sj40<sj40/sj40>; sj1Tg; y1Tg ZDB-PUB-170404-17
- mixl1: (duplicated) mixl1<m425/m425> ZDB-PUB-000616-3; (quality) mixl1<m425/m425> (AB) ZDB-PUB-060503-2; (quality) mixl1<s9/s9> ZDB-PUB-060503-2; 2 more
- myo1g: (mislocalised) myo1g<sa17276/sa17276> ZDB-PUB-180518-3; (heart looping decreased process quality) myo1g<sa17276/sa17276> ZDB-PUB-180518-3
- foxn4: (contractility) foxn4<tm117c/tm117c> ZDB-PUB-970210-25; (structure) twu34Tg + MO1-foxn4 ZDB-PUB-080326-29; (quality) foxn4<tm117c/tm117c> ZDB-PUB-060503-2; 3 more
- htt: (edematous) AB + MO1-htt ZDB-PUB-090217-4
- sap30l: (morphology) AB + MO2-sap30l + MO4-tp53 ZDB-PUB-120724-30; (morphology) AB + MO2-sap30l ZDB-PUB-120724-30; (morphology) AB + MO1-sap30l + MO4-tp53 ZDB-PUB-120724-30; 1 more
- gstk1: (decreased functionality) ko07Tg + CRISPR1-gstk1 ZDB-PUB-160706-2
- mybpc3: (cardiac muscle cell increased distribution) mybpc3<dsme1/dsme1>; zf3671Tg ZDB-PUB-220827-17; (decreased functionality) nkhspGFF3AEt + MO1-mybpc3 ZDB-PUB-141005-4; (increased size) mybpc3<dsme1/dsme1>; zf3671Tg ZDB-PUB-220827-17; 5 more
- bem: (quality) bem<m281> (AB) ZDB-PUB-060503-2; (decreased strength) bem<m281/m281> (AB) ZDB-PUB-970210-24
- fbxo7: (malformed) WT + MO1-fbxo7 ZDB-PUB-121121-37; (malformed) WT + MO2-fbxo7 ZDB-PUB-121121-37; (edematous) WT + MO2-fbxo7 ZDB-PUB-121121-37; 5 more
- nfyc: (quality) nfyc<hi962Tg> ZDB-PUB-060503-2; (quality) nfyc<hi2019Tg> ZDB-PUB-060503-2
- ppd: (quality) ppd<m301> (AB) ZDB-PUB-060503-2; (decreased strength) ppd<m301/m301> (AB) ZDB-PUB-970210-24
- suds3: (quality) suds3<hi2639bTg> ZDB-PUB-060503-2
- myo5b: (decreased size) myo5b<uq23ks/uq23ks> ZDB-PUB-190227-6; (cardiac muscle tissue growth involved in heart morphogenesis decreased process quality) myo5b<uq23ks/uq23ks> ZDB-PUB-190227-6
- ruvbl1: (quality) ruvbl1<hi1944Tg> ZDB-PUB-060503-2; (quality) ruvbl1<hi1055bTg> ZDB-PUB-060503-2
- hoxb5b: (increased size) WT + MO1-hoxb5b ZDB-PUB-081218-24
- unm_s272: (quality) unm_s272<s272> ZDB-PUB-060503-2
- rbm8a: (edematous) rbm8a<oz36/oz36> ZDB-PUB-200606-31
- slwm: (quality) slwm<m51> (HK/SING) ZDB-PUB-060503-2
- ext2: (edematous) ext2<tw25e/tw25e> ZDB-PUB-220914-11; (anatomical region has extra parts of type muscle) ext2<to273b/to273b> ZDB-PUB-140513-351
- cacnb2a: (decreased contractility) WT + MO1-cacnb2a ZDB-PUB-120127-3; (malformed) WT + MO1-cacnb2a ZDB-PUB-120127-3; (edematous) WT + MO1-cacnb2a ZDB-PUB-120127-3; 2 more
- unm_s249: (quality) unm_s249<s249> ZDB-PUB-060503-2
- meis2b: (decreased functionality) zf13Tg + MO2-meis2b ZDB-PUB-120928-16; (position) zf13Tg + MO2-meis2b ZDB-PUB-120928-16
- notch1b: (decreased amount) twu26Tg + MO2-notch1b ZDB-PUB-151204-10; (absent) um14Tg; vc6Tg + MO2-notch1b ZDB-PUB-151204-10
- cav1 (caveolin 1): (edematous) WT + MO2-cav1 ZDB-PUB-061227-25; (decreased functionality) cav1<cn100/cn100> ZDB-PUB-200801-5; (decreased elasticity) cav1<cn100/cn100> ZDB-PUB-200801-5; 3 more
- nfatc1: (decreased amount) nfatc1<bns276/bns276> (AB) ZDB-PUB-200221-32; (blood circulation disrupted) nfatc1<bns276/bns276> (AB) ZDB-PUB-200221-32
- sis: (quality) sis<m351> (AB) ZDB-PUB-060503-2
- unm_s261: (quality) unm_s261<s261> ZDB-PUB-060503-2
- kcnh6a: (quality) kcnh6a<tb218/tb218> ZDB-PUB-060503-2; (contractility) kcnh6a<m230/m230> (AB) ZDB-PUB-970210-24; (quality) kcnh6a<m230> (AB) ZDB-PUB-060503-2; 1 more
- fscn1a: (morphology) fscn1a<zd1011/zd1011> ZDB-PUB-150122-3
- ambra1a (autophagy and beclin 1 regulator 1a): (edematous) WT + MO1-ambra1a ZDB-PUB-200423-6
- ttll3 (tubulin tyrosine ligase-like family, member 3): (bilateral symmetry) WT + MO1-ttll3 ZDB-PUB-090622-6; (mislocalised) WT + MO1-ttll3 ZDB-PUB-090622-6
- rab35b: (heterotaxic) WT + MO1-rab35b ZDB-PUB-190822-7; (position) WT + MO1-rab35b ZDB-PUB-190822-7
- kdsr: (lipid increased amount) kdsr<muz106/muz106> (AB/TU) ZDB-PUB-190206-8
- pparg: (edematous) WT + MO3-pparg ZDB-PUB-191120-7
- cep41: (edematous) WT + MO1-cep41 ZDB-PUB-120117-22; (inverted) twu34Tg + MO1-cep41 ZDB-PUB-120117-22
- adcy9a: (apoptotic) AB + MO1-adcy9 ZDB-PUB-200424-1; (hypertrophic) AB + MO1-adcy9 ZDB-PUB-200424-1; (macrophage chemotaxis increased occurrence) rj1Tg + MO1-adcy9 ZDB-PUB-200424-1
- rpsa: (quality) rpsa<hi1479Tg> ZDB-PUB-060503-2
- strip2: (edematous) WT + MO1-strip2 ZDB-PUB-160429-11
- slc8a4a: (mislocalised) TL + MO1-slc8a4a ZDB-PUB-070504-2; (mislocalised) TL + MO2-slc8a4a ZDB-PUB-070504-2
- sphk2: (shape) sphk2<ko822/+> + MO1-sphk2 ZDB-PUB-150425-7; (split bilaterally) sphk2<ko822/ko822> ZDB-PUB-150425-7; (shape) sphk2<ko822/ko822> ZDB-PUB-150425-7; 4 more
- cul4a: (cell population proliferation decreased process quality) TU + MO2-cul4a ZDB-PUB-141003-3; (shape) zf545Tg + MO2-cul4a ZDB-PUB-141003-3; (cell population proliferation decreased process quality) zf545Tg + MO2-cul4a ZDB-PUB-141003-3; 2 more
- cdc73: (edematous) cdc73<cz400/cz400> ZDB-PUB-100719-19; (hypoplastic) WT + MO2-cdc73 + MO4-tp53 ZDB-PUB-110316-17; (malformed) WT + MO2-cdc73 + MO4-tp53 ZDB-PUB-110316-17
- rbm24a: (edematous) AB + MO1-rbm24a ZDB-PUB-111027-38; (edematous) WT + MO1-rbm24a ZDB-PUB-111027-38; (edematous) rbm24a<sdu28/sdu28> ZDB-PUB-200403-71; 4 more
- krit1 (KRIT1 ankyrin repeat containing): (quality) krit1<m775/m775> (AB) ZDB-PUB-060503-2; (increased size) y1Tg + MO1-krit1 + MO2-krit1 (AB) ZDB-PUB-101018-2; (dilated) krit1<ty219c/ty219c>; s843Tg ZDB-PUB-180722-18; 17 more
- mir145: (malformed) WT + MO1-mir145 ZDB-PUB-091023-21
- naxe: (blood plasma fatty) naxe<muz108/muz108> (AB) ZDB-PUB-150508-4
- heg1: (edematous) y1Tg + MO1-heg1 ZDB-PUB-090123-10; (dilated) y1Tg + MO1-heg1 ZDB-PUB-090123-10; (increased size) WT + MO1-heg1 ZDB-PUB-080218-16; 4 more
- ugdh: (malformed) ugdh<m310/m310> ZDB-PUB-140321-42; (edematous) s849Tg + MO1-ugdh + MO2-ugdh ZDB-PUB-120724-12; (quality) ugdh<m151/m151> (AB) ZDB-PUB-060503-2; 3 more
- yyo: (quality) yyo<m721> (AB) ZDB-PUB-060503-2; (contractility) yyo<m721/m721> (AB) ZDB-PUB-970210-24
- vclb (vinculin b): (increased distribution) vclb<gd4Gt/gd4Gt>; pd37Tg ZDB-PUB-160901-2; (shape) vclb<gd4Gt/gd4Gt> ZDB-PUB-160901-2
- unm_s209: (quality) unm_s209<s209> ZDB-PUB-060503-2
- dysf: (edematous) AB + MO5-dysf ZDB-PUB-120326-2
- dpm3: (edematous) AB + MO2-dpm3 ZDB-PUB-160614-13
- rps14: (edematous) rps14<zf626/zf626> (AB) ZDB-PUB-160525-11; (edematous) AB + MO1-rps14 ZDB-PUB-120705-9
- cnot1: (quality) cnot1<hi4201bTg> ZDB-PUB-060503-2
- leo1: (morphology) AB + MO1-leo1 ZDB-PUB-120702-4; (morphology) leo1<knu6/knu6>; vu12Tg ZDB-PUB-120702-4
- med23: (decreased functionality) WT + MO1-med23 ZDB-PUB-120927-24; (decreased functionality) WT + MO2-med23 ZDB-PUB-120927-24
- dnah9: (determination of heart left/right asymmetry decreased process quality) AB + MO4-dnah9 ZDB-PUB-220121-11; (spatial pattern) AB + MO4-dnah9 ZDB-PUB-220121-11
- nr2f1a: (morphology) nr2f1a<el512/el512> ZDB-PUB-190206-14; (deformed) nr2f1a<ci1017/ci1017> (AB/TL) ZDB-PUB-230908-61; (morphology) nr2f1a<ci1017/ci1017> (AB/TL) ZDB-PUB-230908-61; 1 more
- hace1: (inverted) twu34Tg + MO1-hace1 ZDB-PUB-171013-4; (morphology) twu34Tg + MO1-hace1 ZDB-PUB-171013-4; (tubular) twu34Tg + MO1-hace1 ZDB-PUB-171013-4; 2 more
- prox3: (edematous) WT + MO1-prox3 ZDB-PUB-101027-48
- s1pr2: (bifurcated) WT + MO1-s1pr2 ZDB-PUB-081218-20; (quality) s1pr2<te273/te273> ZDB-PUB-060503-2; (duplicated) WT + MO1-s1pr2 ZDB-PUB-130124-24; 15 more
- spaw: (mislocalised medially) spaw<s457/s457>; ia5Tg ZDB-PUB-140808-4; (mislocalised medially) spaw<s457/s457> ZDB-PUB-140808-4; (mislocalised laterally) spaw<s457/s457> ZDB-PUB-140808-4; 2 more
- hspb7: (decreased size) WIK + CRISPR1-hspb7 + CRISPR2-hspb7 + CRISPR3-hspb7 ZDB-PUB-220514-8; (decreased amount) hspb7<wcm3/wcm3> ZDB-PUB-180115-2; (increased amount) hspb7<wcm3/wcm3> ZDB-PUB-180115-2; 8 more
- spred1: (edematous) s843Tg; sd2Tg + MO2-spred1 ZDB-PUB-080826-8
- nexn: (edematous) WT + MO3-nexn ZDB-PUB-091120-10; (sarcomere malformed) WT + MO3-nexn ZDB-PUB-091120-10; (Z disc malformed) WT + MO3-nexn ZDB-PUB-091120-10
- tcp1: (edematous) WT + MO1-tcp1 ZDB-PUB-100119-20; (quality) tcp1<hi3564Tg> ZDB-PUB-060503-2; (quality) tcp1<hi1907Tg> ZDB-PUB-060503-2; 1 more
- unm_s606: (quality) unm_s606<s606> ZDB-PUB-060503-2
- rae1: (quality) rae1<hi1951Tg> ZDB-PUB-060503-2
- unm_s219: (quality) unm_s219<s219> ZDB-PUB-060503-2
- unm_s218: (quality) unm_s218<s218> ZDB-PUB-060503-2
- nop56: (quality) nop56<hi3101Tg> ZDB-PUB-060503-2
- grk5l: (malformed) WT + MO1-grk5l ZDB-PUB-130904-35; (edematous) WT + MO1-grk5l ZDB-PUB-130904-35; (bilateral symmetry) WT + MO1-grk5l ZDB-PUB-130904-35; 1 more
- txnl4a: (edematous) txnl4a<zd1006/zd1006> (AB) ZDB-PUB-180209-5
- tspy (testis specific protein Y-linked): (morphology) twu34Tg + MO2-tspy ZDB-PUB-201021-7; (edematous) twu34Tg + MO2-tspy ZDB-PUB-201021-7
- npr3: (decreased size) zf522Tg + MO1-npr3 ZDB-PUB-140220-4
- mpped2 (metallophosphoesterase domain containing 2b): (edematous) WT + MO1-mpped2 ZDB-PUB-120409-12
- slc4a3: (functionality) AB + MO1-slc4a3 ZDB-PUB-171124-1
- ift88: (decreased amount) twu26Tg + MO1-ift88 + MO3-ift88 ZDB-PUB-151204-10; (cilium decreased amount) WT + MO1-ift88 ZDB-PUB-200422-33; (increased amount) WT + MO1-ift88 ZDB-PUB-200422-33
- rps19: (edematous) AB + MO1-rps19 ZDB-PUB-120705-9; (malformed) WT + MO2-rps19 ZDB-PUB-201002-47
- unm_s246: (quality) unm_s246<s246> ZDB-PUB-060503-2
- hey2: (sarcomere increased size) hey2<m145/m145> ZDB-PUB-070827-23; (increased size) hey2<m145/m145>; f1Tg/+ ZDB-PUB-070827-23; (quality) hey2<m145/m145> (AB) ZDB-PUB-060503-2; 2 more
- gja3: (quality) gja3<s215> ZDB-PUB-060503-2; (edematous) gja3<s226/s226> ZDB-PUB-100806-12; (quality) gja3<s226> ZDB-PUB-060503-2
- pkn2a: (morphology) WT + MO1-pkn2a ZDB-PUB-151109-1
- coa6: (malformed) WT + MO1-coa6 ZDB-PUB-140509-17
- plk1: (quality) plk<tg290/tg290> ZDB-PUB-060503-2; (cardiac muscle cell decreased contractility) plk<tg290/tg290> ZDB-PUB-970210-25; (cardiac muscle cell decreased contractility) plk<ty105b/ty105b> ZDB-PUB-970210-25; 2 more
- ap4s1: (increased size) AB + MO2-ap4s1 ZDB-PUB-200403-194; (edematous) AB + MO2-ap4s1 ZDB-PUB-200403-194
- colec12: (decreased functionality) WT + MO2-colec12 ZDB-PUB-111027-18
- wtip: (decreased functionality) bw6Tg + MO3-wtip ZDB-PUB-220608-8; (calcium-mediated signaling process quality) bw6Tg + MO3-wtip ZDB-PUB-220608-8
- mak: (edematous) mak<s351/s351> ZDB-PUB-240530-15
- ahrra: (deformed) TL + MO1-ahrra ZDB-PUB-090616-20; (deformed) TL + MO2-ahrra ZDB-PUB-090616-20
- prrx1a: (morphology) prrx1a<hu13685/hu13685> + MO2-prrx1a ZDB-PUB-201002-141; (linear) in2Tg + MO2-prrx1a ZDB-PUB-170908-5; (morphology) WT + MO2-prrx1a ZDB-PUB-201002-141; 2 more
- spen: (decreased functionality) AB/TU + MO2-spen ZDB-PUB-210209-2; (decreased amount) AB/TU + MO2-spen ZDB-PUB-210209-2
